Organism: Homo sapiens
Source: ChEA3, GTEx co-expression library
Content: the 300 genes whose expression follows the factor's most closely across GTEx samples

Co-expressed genes (300):
NDUFAF4, CISD1, MRPS17, PRKN, ISCA1, XTBD1, C22orf39, SNRNP25, NDUFA5, ZSCAN16-AS1, DNAJC19, NDUFB9, SPRYD7, NKIRAS1, EEF1A2, TTC1, CHCHD4, UBE2D4, ACYP2, ST3GAL3, FXR2, DMAC1, PCMT1, AP4S1, SLIRP,
EPM2A, COPS4, TUSC2, CAP2, MAPDA, FAM50B, UQCC6, IMMP1L, ZNF32, FBXL17, ATPAF1, COXFA4, ELP3, MKKS, NDUFA12, TATDN3, FKBP3, YAF2, PPP3CB, COPS5, PFKM, PTBP1, SUCLA2, VDAC3, MRPL20,
PARK7, SMIM8, MOCS2, SCHIP1, SLC25A5-AS1, NDUFA7, VBP1, GTF3C6, PSMC3, NGRN, PSMD4, BRMS1L, AKAP6, NABP2, NDUFB6, PPP1R3F, NDUFAF1, COA6, SLC25A12, AKTIP, RBM18, DUSP26, MRPS28, SMIM26, NDUFA6,
APOO, LYRM2, TMEM242, NDUFAF2, ATP5MK, PDHX, NIPSNAP2, NDUFV3, PTGES3L, UBE2QL1, RBFOX1, CEBPZOS, EMC4, NDUFAF6, POLR2I, CLCN4, LYRM7, BTBD1, SMIM20, UQCR10, NFU1, COX11, COX17, ELOC, NDUFS5,
TMEM126A, CD99L2, TARS3, MRPL1, TMOD1, PET117, ZYG11B, MIR4458HG, CFL2, HOMER1, STAU2, NDUFA8, SOBP, NDUFB1, RTN2, DUSP3, CACNA2D1, ILRUN, GIN1, SNRNP27, SCN1B, CIPC, MTLN, WBP4, BOLA3,
NDUFA2, COX6C, MRPL57, ANO5, BCDIN3D-AS1, KGD4, BCL7B, ACO2, PDCD2L, NDUFS3, ETFRF1, PLPP7, CDC37L1, COQ3, SPAG7, TIMM21, FUNDC2, MRPL35, PTGES2, NDUFB10, CCDC43, CGRRF1, PSMB5, CIAO2B, ATP5MJ,
MRPS9, MTRES1, NDUFAF5, MRPL21, CCDC127, RAB12, MRPS33, HAX1, LTAP1, NAA30, BABAM1, PDK2, DCAF6, MNAT1, UQCR11, DNAJA2, PFDN1, LINC00515, MALSU1, PDE4DIP, ATP5PF, PDHB, NDUFA3, POLR3GL, PAIP2,
TOB1-AS1, FMC1, POPDC3, PAIP1, HINT3, OTUD6B-AS1, CACNA2D3, MRPS7, EMC6, NDUFB5, NDUFS7, TAF12-DT, ASNSD1, NTAQ1, AMIGO1, PINK1, RPP14, PKIA, SH3BGR, NDUFB2, KIFBP, EIF2B3, URB1-DT, ATE1, TERF2,
PRKRA, DPH3, AK1, GTF3A, PSMB6, NDUFB4, GTF2H5, SPTB, BMERB1, NDUFS4, LRRC47, EID2, UBR3, UQCRFS1, TIMM10, KCNJ11, PRKAA2, NDUFB3, C5orf22, VAPB, NDUFB8, CAND2, ALKBH5, ASB2, LSM10,
SETD3, RNPEP, STUB1, TRIM54, CHCHD3, RAD23A, KPNA3, GADD45GIP1, ATF6B, NDUFV2, OPA1, CMSS1, PRKACA, PLA2G4C, TRAPPC13, C19orf47, ARL14EP, RILPL1, KPNA4, MRPL15, AP3S2, MRPS11, IDH3A, MRPL46, ATP6V1E1,
POPDC1-AS1, LIN7B, CASP2, NDUFC1, SNHG33, ASB8, ZNF771, POPDC1, MRPL40, CACNB1, CTNND1, GHITM, PRADC1, TTC7B, UQCC1, DIS3L, SHISA4, MTERF3, PFDN6, RPP25L, SDHAF4, NECAP2, NDUFAF8, MRPS18C, HBS1L,
ZNF106, SNAPIN, UTP11, UBE2M, APH1A, GRSF1, VPS4A, COPS6, ENDOG, UBE2V2, VPS37A, COX7C, SMIM30, NXPE3, MICOS13, BIN1, UROS, RAB9B, DNAJC30, COPS8, MRPL34, CMC2, UQCRB, RNF41, LINC01128

Transcription factor: SNAPC5 (small nuclear RNA activating complex polypeptide 5)
